Organism: Caenorhabditis elegans
Source: WormEnrichr library GO Biological Process GeneRIF Predicted zscore
Set type: genes predicted for the term from their co-expression with genes already linked to it

Genes (200):
let-711, egl-38, par-1, ztf-6, unc-34, C01F1.6, gck-4, Y47D9A.1, mtm-10, syg-1, ret-1, pqn-15, sqd-1, Y50D7A.8, dct-14, F56A8.3, pigw-1, nab-1, C03A3.2, mig-6, ceh-45, lip-1, dgn-1, ntl-9, K10C3.4,
twf-2, smp-1, pst-1, M01B12.4, nhl-2, F23H11.7, pod-1, lim-8, pqn-20, chc-1, csnk-1, tub-2, cutl-26, C18E9.5, atp-1, mdl-1, etr-1, ptpn-22, copb-2, F14B8.5, Y65B4BL.1, lin-17, lec-1, cdap-2, bris-1,
tbc-7, sec-16A.1, cav-2, zchc-1A, copb-1, plx-2, che-2, mnk-1, mks-2, pcf-11, unc-3, C29F5.1, R08C7.12, fzr-1, akap-1, dab-1, Y55B1AR.2, dnbp-1, ZC374.2, hog-1, atx-2, rho-1, reps-1, R03H10.2, tsct-2,
coel-1, pigl-1, peb-1, unc-11, T04F8.9, max-2, dip-2, unc-116, ephx-1, oac-51, pygl-1, B0353.1, W05B5.1, rga-2, islo-1, Y45G12C.1, ima-3, stn-2, C14C11.4, zfh-2, F38B7.10, mbl-1, hlb-1, F32D1.3, hbl-1,
gpb-1, lin-41, Y71F9AL.9, rab-1, ark-1, C09F9.4, set-18, Y43F8C.3, cdh-9, cnt-1, C35A5.11, ntl-4, Y47G6A.32, toe-4, npp-25, cutl-24, Y51F10.3, H18N23.2, nkb-1, ifta-2, clhm-1, K07E8.6, hda-4, atf-4, eps-8,
deb-1, appg-1, ubxn-3, sec-61.A, daf-19, exc-7, tol-1, C25F9.10, H10D18.1, F07C6.4, Y106G6H.1, aat-3, R04E5.8, Y42H9AR.1, unc-14, nhr-183, larp-1, ZC247.2, act-4, frm-7, bath-40, B0198.3, zfp-1, eat-6, tsg-101,
nipi-4, jac-1, unc-53, Y41D4A.4, W07G4.1, shn-1, prmn-1, egl-30, hlh-30, col-76, mel-11, sgca-1, scpl-3, rle-1, zag-1, lron-11, egl-13, smap-1, tfg-1, unc-60, F26G1.10, K11H12.11, gld-4, dhhc-7, C14A4.12,
erm-1, rab-11.1, ajm-1, bbs-8, unc-24, C34B4.2, unc-51, dyf-1, dnj-25, W03G11.4, fdgt-1, inf-1, eat-17, emc-5, F41D9.2, cct-7, ntl-3, egl-44, rga-9, ebp-1, fmil-1, vab-1, pis-1, nprt-1, pqn-74

Gene list: glycogen metabolic process (GO:0005977)
